ATAD2 (Homo sapiens): relations recorded in MSigDB transcription factor motif sets

ATAD2 has its expression controlled by CEBPA; CEBPB; E2F1; E2F4; ESRRA; HLF; NR1H4; RB1; TFDP1; TFDP2.